B cell, Nasal polyp
Homo sapiens, CellMarker 2.0

Cell Ontology: CL:0000236
Papers: Mechanisms and biomarkers of inflammatory endotypes in chronic rhinosinusitis without nasal polyps. The Journal of allergy and clinical immunology 2020 (PMID 33326802)
Tissue: Nasal polyp
Condition: normal

Marker genes (6):
- CD798: experiment (PMID 33326802)
- BLK (BLK proto-oncogene, Src family tyrosine kinase): experiment (PMID 33326802)
- CD22 (CD22 molecule): experiment (PMID 33326802)
- CD72 (CD72 molecule): experiment (PMID 33326802)
- CD19 (CD19 molecule): experiment (PMID 33326802)
- CXCL13 (C-X-C motif chemokine ligand 13): experiment (PMID 33326802)
